secondary metabolic process
Aspergillus nidulans FGSC A4, Gene Ontology annotations

The chemical reactions and pathways resulting in many of the chemical changes of compounds that are not necessarily required for growth and maintenance of cells, and are often unique to a taxon. In multicellular organisms secondary metabolism is generally carried out in specific cell types, and may be useful for the organism as a whole. In unicellular organisms, secondary metabolism is often used for the production of antibiotics or for the utilization and acquisition of unusual nutrients.

Identifier: GO:0019748
Synonyms: secondary metabolism; secondary metabolite metabolic process; secondary metabolite metabolism
Parent terms: is a metabolic process
Child terms with annotated genes: melanin metabolic process (1); siderophore metabolic process (5); toxin metabolic process (59); phenylpropanoid metabolic process (2); polyketide metabolic process (13); asperthecin metabolic process (7); penicillin metabolic process (17); secondary metabolite biosynthetic process (308); violaceol I metabolic process (1); violaceol II metabolic process (1); monodictyphenone metabolic process (9)
Aspect: biological process
Evidence codes: IBA biological aspect of ancestor; IEA electronic annotation; IEP expression pattern; IGC genomic context; NAS non-traceable author statement

Genes annotated directly (44):
- ANIA_08910 (type I polyketide synthase): acts upstream of or within, NAS PMID:22228366
- ANIA_10486 (putative NRPS-like enzyme): acts upstream of or within, NAS PMID:22228366
- ANIA_03493 (proteasome core particle subunit beta-6-like protein): acts upstream of or within, IEP PMID:22506079; IGC PMID:22506079
- ANIA_10430 (uncharacterized protein): acts upstream of or within, NAS PMID:22228366
- ANIA_02033 (FAD-dependent oxidoreductase): acts upstream of or within, IGC PMID:22506079
- stcA: acts upstream of or within, NAS PMID:22228366
- sidD (nonribosomal peptide synthase SidD): acts upstream of or within, NAS PMID:22228366
- ANIA_04827 (uncharacterized protein): acts upstream of or within, NAS PMID:22228366
- ANIA_02039 (SDR family oxidoreductase): acts upstream of or within, IEP PMID:22506079; IGC PMID:22506079
- ANIA_01598 (protein CYP503B1): involved in, IBA; IEA | acts upstream of or within, IEP PMID:22506079; IGC PMID:22506079
- sidC (nonribosomal siderophore peptide synthase SidC): acts upstream of or within, NAS PMID:22228366
- bglD: acts upstream of or within, IEP PMID:19448638
- ANIA_09244 (uncharacterized protein): acts upstream of or within, NAS PMID:22228366
- mdpG: acts upstream of or within, NAS PMID:22228366
- orsB: involved in, IBA | acts upstream of or within, IEP PMID:19448638
- ANIA_02040 (protein CYP552A2): acts upstream of or within, IEP PMID:22506079; IGC PMID:22506079
- ANIA_10297 (uncharacterized protein): acts upstream of or within, NAS PMID:22228366
- ANIA_00525 (SDR family oxidoreductase): involved in, IBA | acts upstream of or within, IEP PMID:22506079; IGC PMID:22506079
- ANIA_00526 (isopenicillin N synthase family dioxygenase): acts upstream of or within, IEP PMID:22506079; IGC PMID:22506079
- ANIA_02037 (protein cipA): acts upstream of or within, IGC PMID:22506079
- easA: acts upstream of or within, NAS PMID:22228366
- tdiA: acts upstream of or within, NAS PMID:22228366
- ANIA_03496 (protein inpB): involved in, IEA | acts upstream of or within, IEP PMID:20952652; IEP PMID:22506079; NAS PMID:22228366; IGC PMID:22506079
- micA: acts upstream of or within, NAS PMID:22228366
- ANIA_11191 (type I polyketide synthase): acts upstream of or within, NAS PMID:22228366
- ANIA_06791 (type I polyketide synthase): acts upstream of or within, NAS PMID:22228366
- orsE: involved in, IEA | acts upstream of or within, IEP PMID:19448638
- ANIA_02038 (uncharacterized protein): acts upstream of or within, IEP PMID:22506079; IGC PMID:22506079
- wA: acts upstream of or within, NAS PMID:22228366
- ANIA_02064 (putative NRPS-like enzyme): acts upstream of or within, NAS PMID:22228366
- ANIA_02031 (uncharacterized protein): acts upstream of or within, IGC PMID:22506079
- apdA: acts upstream of or within, NAS PMID:22228366
- ANIA_00523 (protein pkdA): acts upstream of or within, NAS PMID:22228366
- ivoA (uncharacterized protein): acts upstream of or within, NAS PMID:22228366
- ANIA_08105 (uncharacterized protein): acts upstream of or within, NAS PMID:22228366
- afoG: acts upstream of or within, NAS PMID:22228366
- ANIA_01593 (uncharacterized protein): acts upstream of or within, IEP PMID:22506079; IGC PMID:22506079
- ANIA_00016 (uncharacterized protein): involved in, IEA | acts upstream of or within, NAS PMID:22228366
- ANIA_01680 (uncharacterized protein): acts upstream of or within, NAS PMID:22228366
- acvA: acts upstream of or within, NAS PMID:22228366
- orsA: acts upstream of or within, NAS PMID:22228366
- ANIA_00524 (uncharacterized protein): acts upstream of or within, IEP PMID:22506079; IGC PMID:22506079
- ANIA_03612 (type I polyketide synthase): acts upstream of or within, NAS PMID:22228366
- aptA: acts upstream of or within, NAS PMID:22228366

Genes annotated directly: involved in, IBA (26):
- ANIA_04776 (uncharacterized protein)
- ANIA_05326 (alpha/beta hydrolase)
- ANIA_11117 (uncharacterized protein)
- ausG
- ANIA_03497 (protein CYP623B2)
- ausI
- ANIA_11156 (uncharacterized protein)
- stcI
- ANIA_08242 (alpha/beta hydrolase)
- ANIA_08530 (protein CYP68L1)
- ANIA_08437 (protein CYP5125A1)
- ANIA_03494 (uncharacterized protein)
- ANIA_08139 (protein CYP652A1)
- ANIA_00050 (amidohydrolase family protein)
- ANIA_02469 (putative short chain dehydrogenase)
- ANIA_07999 (uncharacterized protein)
- ANIA_02118 (amidohydrolase family protein)
- alnB
- ANIA_03601 (amidohydrolase family protein)
- ANIA_06723 (protein dhbD)
- ANIA_10993 (putative EF-hand calcium-binding domain protein)
- ANIA_05565 (alpha/beta hydrolase)
- ANIA_09122 (uncharacterized protein)
- ANIA_08141 (protein CYP5073A1)
- ausR
- ANIA_02596 (protein CYP646A1)

Genes annotated directly: involved in, IEA (14):
- ANIA_08330 (zinc-binding alcohol dehydrogenase family protein)
- ANIA_01312 (zinc-binding alcohol dehydrogenase family protein)
- ANIA_07884 (uncharacterized protein)
- ANIA_03995 (zinc-binding alcohol dehydrogenase family protein)
- ANIA_03697 (uncharacterized protein)
- cipB
- ANIA_02559 (zinc-binding alcohol dehydrogenase family protein)
- ANIA_01030 (zinc-binding alcohol dehydrogenase family protein)
- ANIA_05257 (zinc-binding alcohol dehydrogenase family protein)
- nlsA
- ANIA_11094 (zinc-binding alcohol dehydrogenase family protein)
- apdC
- ANIA_05354 (zinc-binding alcohol dehydrogenase family protein)
- ANIA_03339 (zinc-binding alcohol dehydrogenase family protein)

Genes annotated directly: involved in, IBA; IEA (5):
ANIA_08184, ANIA_10389, ANIA_08250, ANIA_03256, ANIA_03253

Further genes annotated to more specific terms (282):
ANIA_08645, asqN, easD, sidA, ANIA_01601, ANIA_03034, ANIA_08521, ANIA_00082, ANIA_00608, ANIA_05846, ANIA_02035, afoF, ANIA_08569, ANIA_07881, ausH, ANIA_00675, ANIA_09159, ANIA_07470, ANIA_05258, tdiB, ANIA_07131, ANIA_07265, ANIA_08338, stcL, ANIA_03349,
ANIA_07897, ANIA_06840, palC, ayg1, ANIA_03227, palA, ANIA_06789, ANIA_08378, ANIA_02645, ANIA_07517, ANIA_04008, ANIA_01737, ANIA_11214, sdgA, sumO, ANIA_09027, ANIA_07522, fma-PKS, palB, stcT, afoC, ANIA_01087, nptA, ANIA_01202, tdiC,
ANIA_03275, easC, ANIA_08625, ANIA_05376, fhpA, sfaD, ANIA_10887, ANIA_07382, xptB, ANIA_10259, ANIA_06835, fphA, ANIA_07819, asqD, mdpK, brlA, ANIA_08309, ANIA_07139, rsmA, ANIA_09308, ANIA_03229, ANIA_10889, ausF, ANIA_04151, penDE,
ANIA_10289, ANIA_00377, apdB, ANIA_06945, ANIA_06321, ace1, ANIA_02610, ausN, stcE, ipnA, ANIA_09313, ANIA_07056, ANIA_05415, ANIA_10931, ANIA_04006, ANIA_10370, ANIA_03565, ANIA_07773, ANIA_00606, stcN, xptC, ANIA_10776, ANIA_08438, ANIA_05324, fadA,
ANIA_08815, ANIA_05550, stcS, ANIA_05837, ANIA_01748, ANIA_07339, ANIA_10950, ANIA_04643, ANIA_10215, ANIA_07072, stcU, ANIA_00529, ANIA_08376, ANIA_09384, ANIA_03273, ANIA_07070, ANIA_06234, mdpF, laeA, hdaA, flbA, ANIA_09210, ANIA_06443, ANIA_11192, lreA,
ANIA_08004, ANIA_07902, cicH, xptA, stcW, ANIA_03917, ANIA_01826, ausD, ausC, ANIA_09007, erg5, ANIA_04212, gpgA, aptC, ANIA_08140, pkcA, swtcG, ANIA_08358, ANIA_07903, ausS, ANIA_01311, mpkB, ANIA_07066, ANIA_05028, ANIA_03386,
ANIA_01786, ANIA_06750, ANIA_10704, ANIA_01901, ANIA_07809, tdiD, ANIA_10930, ANIA_05433, mdpB, ANIA_07793, stcO, ANIA_03488, ANIA_09348, ANIA_10811, palF, ANIA_11220, apdE, ANIA_06952, asqH2, ANIA_03382, ANIA_08283, ANIA_03887, ANIA_08588, ANIA_06446, aptB,
easB, asqK, ANIA_03230, ANIA_00028, ANIA_03609, ANIA_11194, stcV, ANIA_01313, ANIA_05285, stcQ, cicE, ivoC, pkfC, ANIA_06448, stcF, ANIA_03082, mdpE, ANIA_05665, ausA, ANIA_07838, ANIA_09005, ANIA_07164, ausB, ANIA_02398, ANIA_10028,
ANIA_03272, stcB, ANIA_07932, mdpC, ANIA_06445, ANIA_02609, ysh1, mcsA, ANIA_04363, ANIA_03960, ANIA_02032, ANIA_06431, velB, ANIA_02727, ausE, napA, ppoA, ANIA_07899, ANIA_10617, ANIA_09265, asqG, stcC, ANIA_10080, ANIA_06414, ANIA_03225,
ANIA_05335, ANIA_06407, ANIA_05553, ANIA_07969, ANIA_03522, ANIA_05524, fmaG, ANIA_05421, ANIA_03560, ANIA_00338, ANIA_06018, ANIA_03523, afoD, ANIA_00459, ANIA_10962, ANIA_06655, aflR, ANIA_05478, ANIA_05360, rcoA, afoE, fluG, ANIA_06775, ANIA_02706, ANIA_00574,
ausK, tdiE, ANIA_07316, ANIA_10021, ANIA_06444, ANIA_02114, ANIA_09030, ANIA_02639, ANIA_08960, ANIA_03132, ANIA_00530, ANIA_06057, stcJ, ANIA_08635, ANIA_07772, ANIA_00761, ANIA_01703, mdpD, ANIA_07852, mdpL, ANIA_10421, ANIA_07071, ausM, P9WEP8, ANIA_03281,
ANIA_06787, ANIA_08615, ANIA_07359, stcK, asqL, ANIA_10815, ANIA_10613
